Gene list: Coxsackievirus A6 VP3 protein
Species: Homo sapiens
Database: Enrichr library Virus-Host PPI P-HIPSTer 2020
Set type: human proteins that interact, or are predicted to interact, with a virus or viral protein
Resource: http://phipster.org/

Genes (18):
- SUMO2 (small ubiquitin like modifier 2)
- ATM (ATM serine/threonine kinase)
- FBLN7 (fibulin 7)
- CSMD2 (CUB and Sushi multiple domains 2)
- NPM1 (nucleophosmin 1)
- CD55 (CD55 molecule (Cromer blood group))
- EP300 (EP300 lysine acetyltransferase)
- GRB2 (growth factor receptor bound protein 2)
- FN1 (fibronectin 1)
- VCAM1 (vascular cell adhesion molecule 1)
- STAT1 (signal transducer and activator of transcription 1)
- CSNK2A1 (casein kinase 2 alpha 1)
- SRPX (sushi repeat containing protein X-linked)
- STAT3 (signal transducer and activator of transcription 3)
- SRC (SRC proto-oncogene, non-receptor tyrosine kinase)
- CFHR4 (complement factor H related 4)
- ICAM1 (intercellular adhesion molecule 1)
- CD8A (CD8 subunit alpha)
